Organism: Rattus norvegicus
Source: Alliance of Genome Resources disease annotations
Evidence codes: IEA electronic annotation

Associated genes (1):
- Zfp292 (zinc finger protein 292): implicated via orthology, IEA based on ZNF292 (Hsa)

Disease: autosomal dominant intellectual developmental disorder 64
An autosomal dominant intellectual developmental disorder characterized by mildly to severely impaired intellectual development (ID) with speech delays that has material basis in heterozygous mutation in the ZNF292 gene on chromosome 6q14.
Identifier: DOID:0061037
Synonyms: autosomal dominant mental retardation 64; MRD64
Parent terms: is a autosomal dominant intellectual developmental disorder
